neuron to neuron synapse (GO:0098984)
Homo sapiens, miEAA, GO Annotations indirect mature

microRNAs (59):
hsa-miR-646, hsa-miR-424-5p, hsa-miR-98-3p, hsa-miR-15a-5p, hsa-miR-1276, hsa-miR-942-5p, hsa-miR-6873-3p, hsa-miR-1185-2-3p, hsa-miR-4310, hsa-miR-5003-5p, hsa-miR-4524a-5p, hsa-miR-7110-3p, hsa-miR-5088-5p, hsa-miR-31-3p, hsa-let-7f-1-3p, hsa-miR-1238-3p, hsa-miR-195-5p, hsa-miR-4705, hsa-miR-26b-5p, hsa-miR-4768-5p, hsa-miR-664a-3p, hsa-miR-4731-3p, hsa-miR-329-3p, hsa-miR-4286, hsa-miR-4311,
hsa-miR-3158-3p, hsa-miR-4789-5p, hsa-let-7f-2-3p, hsa-miR-181a-2-3p, hsa-miR-1251-3p, hsa-let-7a-3p, hsa-miR-4524b-5p, hsa-miR-103a-3p, hsa-miR-6817-3p, hsa-miR-4801, hsa-miR-4719, hsa-let-7b-3p, hsa-miR-376a-3p, hsa-miR-6845-3p, hsa-miR-7157-5p, hsa-miR-8485, hsa-miR-6853-3p, hsa-miR-15b-5p, hsa-miR-1185-1-3p, hsa-miR-16-5p, hsa-miR-1206, hsa-miR-503-5p, hsa-miR-335-5p, hsa-miR-103b, hsa-miR-497-5p,
hsa-miR-583, hsa-miR-670-3p, hsa-miR-6838-5p, hsa-miR-4446-3p, hsa-miR-376b-3p, hsa-miR-107, hsa-miR-362-3p, hsa-miR-6833-3p, hsa-miR-4744
